Relations of Homo sapiens RCC2 in MSigDB transcription factor motif sets, through Pathway Commons

RCC2 has its expression controlled by ATF2; ETS2; HIF1A; HLF; NFIL3; RUNX1; RXRB; SREBF1; TFDP1.